# lipoate biosynthetic process

Organism: Saccharomyces cerevisiae S288C
Source: Gene Ontology annotations
Aspect: biological process
Evidence codes: IBA biological aspect of ancestor; IEA electronic annotation; IMP mutant phenotype

The chemical reactions and pathways resulting in the formation of lipoate, 1,2-dithiolane-3-pentanoate, the anion derived from lipoic acid.

Genes annotated directly (2):
- ACP1 (acyl carrier protein): involved in, IMP PMID:9187370
- LIP5 (lipoate synthase): involved in, IEA; IBA

Identifier: GO:0009107
Synonyms: lipoate anabolism; lipoate biosynthesis; lipoate formation; lipoate synthesis; lipoic acid anabolism; lipoic acid biosynthesis
Parent terms: is a fatty acid biosynthetic process; is a lipoate metabolic process; is a sulfur compound biosynthetic process
